Disease: Kniest dysplasia
Species: Xenopus tropicalis
Database: Alliance of Genome Resources disease annotations
Description: An osteochondrodysplasia that has material basis in a mutation in the COL2A1 gene which results in dwarfism with a short trunk and limbs as well as vision and hearing problems. The disease has symptom large joints, has symptom wide set eyes, has symptom round flat face.
Identifier: DOID:0080045
Synonyms: Kniest Chondrodystrophy; Kniest Syndrome; Swiss Cheese Cartilage Dysplasia
Parent terms: is a autosomal dominant disease; is a osteochondrodysplasia; is a cleft palate; is a collagen disease; is a Hyaline Membrane Disease; is a Dwarfism
Evidence codes: IEA electronic annotation

Associated genes (1):
- col2a1 (collagen, type II, alpha 1): implicated via orthology, IEA based on COL2A1 (Hsa)
